microRNA set: Regulation of beta-cell development
Species: Homo sapiens
Database: miEAA, miRPathDB Reactome mature

microRNAs (22):
hsa-miR-126-3p hsa-miR-140-5p hsa-miR-143-3p hsa-miR-184 hsa-miR-194-5p hsa-miR-200b-3p hsa-miR-200c-3p hsa-miR-223-3p hsa-miR-2681-5p hsa-miR-2861 hsa-miR-29b-1-5p hsa-miR-30a-3p hsa-miR-4263 hsa-miR-499a-3p hsa-miR-499b-3p hsa-miR-576-5p hsa-miR-629-5p hsa-miR-653-5p hsa-miR-9-3p hsa-miR-9-5p hsa-miR-92b-5p hsa-miR-935
